Transcription factor: RAG1 (recombination activating 1)
Species: Homo sapiens
Database: ChEA3 tissue library, retina
Content: genes co-expressed with the factor in samples of this tissue

Co-expressed genes (300):
NLRP11, MUCL3, HLA-F, RP11-693N9.2, IL36B, DUX4, CCT6B, ITIH6, MTCO2P12, MTND5P8, COL6A4P1, ATP5MGL, ANKEF1, SLC44A3-AS1, UGT2B15, TOPAZ1, MTND5P14, AGBL1, MARK2P4, CCL5, ADCY4, SWSAP1, MTND1P22, BTBD19, TARM1,
C10orf53, RP11-492D6.3, AL354828.1, FAM153B, CD226, COL6A5, AC016712.1, SLC38A6, ADAM29, ZNF396, OR1J4, RNF125, NHSL2, CAPSL, MS4A10, MEFV, UGT1A1, TIE1, TMPRSS11BNL, ANKS4B, GPX6, IFIT2, FCN1, AL049794.1, CCNYL2,
MACC1, OR1C1, ST13P12, HERC2P5, AL596220.1, ITK, RP11-169D4.4, EIF3EP2, BTNL9, CD180, TMPRSS13, HERC2P8, IQCF1, ACSM5P1, AC073072.6, ANKRD30B, HAMP, PKHD1L1, OR10K2, FAM124B, PLA2G4D, MTND4P23, AC079753.4, RP3-499B10.3, RHOH,
RPL3L, SLC36A2, SLC19A3, GDPGP1, FAM169BP, LRRC77P, RGSL1, OR11A1, VWA3B, DAPK2, RP11-368M16.3, CYLC2, ACKR2, MTND6P3, LPO, ANKRD20A3P, RPL21P135, MGAT4C, AC083899.1, ITGAD, TPM4P1, KLRK1, POU2AF1, PIPSL, CD1A,
MTND2P33, SERPINA9, MTND5P11, CTD-2613O8.1, FAM120C, KLK2, RP5-1000K24.2, GNRHR2, SPC25, STRC, FFAR4, C5AR1, IKZF3, SLC9A4, CTB-23I7.1, NR1H4, CCL3, EFCAB11, PLA2G7, NECTIN4-AS1, ATAD3C, MTND5P19, TDRD12, PPIAL4G, USP17L11,
AP000705.8, TAC4, CCDC162P, MROH7, GOLGA6L2, REXO1L1P, MC2R, MTCO3P13, MCTP2, RP11-159F24.2, RP11-104C4.6, AC073065.3, LST1, AC079248.1, SCML4, RP11-74M13.4, SLC28A2, KRT42P, POTEI, ANKLE1, PIK3C2G, KCNJ15, AC009299.4, MTATP6P19, LECT2,
RP11-58E21.1, ACSM2B, MX2, PLIN5, SLC14A2, RP11-12A20.7, PPP5D1P, ATP10B, XKR9, AL356289.1, SPATA17, B4GALT4, MTCO3P31, C4orf36, SCGB2A2, ALPK1, CORIN, ZNF665, BAGE2, WFDC11, HMGB1P17, GAGE1, CCL22, CA6, RPL23AP82,
OPHN1, MRPS17P1, MTCO3P17, HSH2D, AC092933.4, BPIFA4P, CHST12, CCL16, LPAL2, CFHR3, SHISAL2A, DNASE1L3, POTEC, AC005281.1, EYA3, FPGT-TNNI3K, KIR3DX1, CTLA4, MYCBPAP, KRT26, BLK, TMEM52B, TOGARAM2, RP11-98P2.1, GLIPR1L2,
KIF6, FRG2, RP11-153M7.3, RP1-130L23.1, TPH2, SPINK1, PTRH1, AKAP4, CEACAM22P, GALR1, TPTE2, ZNF90P3, IZUMO2, SYCP1, APOB, GPR4, AC093166.3, ZNF630, CCR4, MOGAT3, SH2D3A, RGS13, HAP1, COLEC10, CDNF,
IQCJ, TRIM72, LRRC25, SLC9B1P3, DENND2C, KLHL33, HRH4, HSP90AB7P, FBXO40, PAEP, MTCO1P1, NCKAP1L, SPDYE22P, ZNF365, RERGL, SLC11A1, TMEM105, TRAPPC3L, ACP3, NOS3, ADH4, LDLRAD1, SIGLEC10, DNAH3, FAM180B,
RP11-385D13.1, GRAP2, P2RY6, MYRFL, ASB4, HYKK, TMEM78, RP11-307A17.2, FUT2, OR7A5, STARD8, IL12RB1, ANKRD30BP2, CTC-281F24.3, NKAP, PCDHB1, MOSPD2, SKINT1L, FAM221A, KCNJ6, GPR82, STAB2, SMR3B, YWHAQP5, SHOX,
TRGV8, ACSF3, LINC02898, KLHL6, EXOC3L4, RP11-353N4.5, C1orf167, S100A7A, ZNF554, CYP27C1, MTND6P14, LINC03042, CCL28, NAALADL2, ALG13, MTCYBP16, CDHR3, STOML1, RPL23AP66, ANKRD44, ZNF675, TMC2, MTND5P32, GOLGA6L7, DMBT1L1
